intracellularly ATP-gated calcium channel activity
Dictyostelium discoideum, Gene Ontology annotations

Enables the transmembrane transfer of a calcium ion from intracellular stores by a channel that opens when a ATP has been bound by the channel complex or one of its constituent parts.

Identifier: GO:0140417
Parent terms: is a intracellularly gated calcium channel activity
Aspect: molecular function
Evidence codes: IEA electronic annotation; IGI genetic interaction; IMP mutant phenotype

Genes annotated directly (5):
- p2xA (P2X receptor): enables, IGI with p2xD, p2xE, p2xC, p2xB PMID:22736763; IMP PMID:22736763; IMP PMID:24335649; IEA
- p2xB (hypothetical protein): enables, IGI with p2xD, p2xE, p2xC, p2xA PMID:22736763; IEA
- p2xC (hypothetical protein): enables, IGI with p2xD, p2xE, p2xB, p2xA PMID:22736763; IEA
- p2xD (hypothetical protein): enables, IGI with p2xE, p2xC, p2xB, p2xA PMID:22736763; IEA
- p2xE (hypothetical protein): enables, IGI with p2xD, p2xC, p2xB, p2xA PMID:22736763; IEA
